Organism: Drosophila melanogaster
Source: Gene Ontology annotations
Aspect: biological process
Evidence codes: IMP mutant phenotype; ISS sequence or structural similarity

Genes annotated directly (3):
- PhKgamma (Phosphorylase kinase gamma): involved in, ISS PMID:7808409
- Hex-A (Hexokinase A): involved in, IMP PMID:33477627
- Hex-C (Hexokinase C): involved in, IMP PMID:27185732; IMP PMID:33477627

Further genes annotated to more specific terms (15):
Pglym78 Gapdh2 CG9961 Tpi Eno PyK Hex-t2 Pglym87 Pfk Ald1 CG9010 Pgk CG7059 Pgi Gapdh1

GO term: glucose catabolic process
The chemical reactions and pathways resulting in the breakdown of glucose, the aldohexose gluco-hexose.
Identifier: GO:0006007
Synonyms: glucose breakdown; glucose catabolism; glucose degradation
Parent terms: is a glucose metabolic process; is a hexose catabolic process
Child terms with annotated genes: canonical glycolysis (17)
